Organism: Danio rerio
Source: Alliance of Genome Resources disease annotations
Evidence codes: IEA electronic annotation

Associated genes (7):
- il17a/f3 (interleukin 17a/f3): marker via orthology, IEA based on Il17a (Rno)
- il17a/f2 (interleukin 17a/f2): marker via orthology, IEA based on Il17a (Rno)
- serpina1l (serine (or cysteine) proteinase inhibitor, clade A (alpha-1 antiproteinase, antitrypsin), member 1, like): implicated via orthology, IEA based on SERPINA1 (Hsa)
- tlr4ba (toll-like receptor 4b, duplicate a): implicated via orthology, IEA based on Tlr4 (Rno)
- serpina1 (serpin peptidase inhibitor, clade A (alpha-1 antiproteinase, antitrypsin), member 1): implicated via orthology, IEA based on SERPINA1 (Hsa)
- il17a/f1 (interleukin 17a/f1): marker via orthology, IEA based on Il17a (Rno)
- zgc:113828 (zgc:113828): implicated via orthology, IEA based on SERPINA1 (Hsa)

Disease: ileitis
An inflammatory bowel disease characterized by inflammation located in ileum, has symptom diarrhea, has symptom abdominal pain, often in the right lower quadrant, has symptom weight loss.
Identifier: DOID:0060189
Synonyms: Crohn's ileitis
Parent terms: is a Crohn's disease; is a Ileal Diseases; is a Enteritis
